Relations of Homo sapiens USP6 in curated interaction databases, through Pathway Commons

USP6 interacts with ANKRD11 (BioGRID) [PMID 32296183]; ANKRD44 (IntAct/BioGRID/HPRD) [PMID 16555005]; APEX1 (BioGRID) [PMID 28986522]; APP (BioGRID) [PMID 21832049]; ARF6 (BioGRID) [PMID 15509780]; ATXN7L3 (IntAct/BioGRID/HPRD) [PMID 16713569]; AURKA (BioGRID) [PMID 33669244]; CABP2 (BioGRID) [PMID 32296183]; CALM1 (BioGRID) [PMID 16127172]; CALM2 (BioGRID) [PMID 16127172]; CALM3 (BioGRID) [PMID 16127172]; CDC42 (BioGRID) [PMID 12612085]; DISC1 (IntAct) [PMID 31413325]; EXOSC8 (BioGRID) [PMID 25416956, 32296183]; JAK1 (BioGRID) [PMID 27440725]; JUN (BioGRID) [PMID 29061731]; KLF4 (BioGRID) [PMID 31748695]; MDFI (IntAct/BioGRID) [PMID 19060904]; MYL2 (IntAct/BioGRID/HPRD) [PMID 16555005]; NR3C1 (BioGRID) [PMID 31182584]; RAB33B (BioGRID) [PMID 16923123]; RAC1 (BioGRID) [PMID 12612085]; RIPPLY1 (BioGRID) [PMID 32296183]; TFIP11 (BioGRID) [PMID 27107012]; UBC (BioGRID) [PMID 29576527].
USP6 interacts with USP32 (IntAct/BioGRID) [PMID 19615732]; ZNF76 (BioGRID) [PMID 32296183].